Organism: Aspergillus nidulans FGSC A4
Source: Gene Ontology annotations
Aspect: molecular function
Evidence codes: IBA biological aspect of ancestor

Genes annotated directly (1):
- ANIA_10213 (beclin 1): enables, IBA

GO term: phosphatidylinositol 3-kinase binding
Binding to a phosphatidylinositol 3-kinase, any enzyme that catalyzes the addition of a phosphate group to an inositol lipid at the 3' position of the inositol ring.
Identifier: GO:0043548
Synonyms: phosphoinositide 3-kinase binding; PI3K binding
Parent terms: is a protein binding
